Organism: Homo sapiens
Source: Biocyc, Enrichment Map gene sets

Genes (3):
- ELOVL4 (ELOVL fatty acid elongase 4)
- TECR (trans-2,3-enoyl-CoA reductase)
- HSD17B12 (hydroxysteroid 17-beta dehydrogenase 12)

Pathway: ultra-long-chain fatty acid biosynthesis
Identifier: PWY-8041
